Organism: Homo sapiens
Source: ChEA3 tissue library, pancreas
Content: genes co-expressed with the factor in samples of this tissue

Co-expressed genes (300):
FANCI, RACGAP1, CDCA7L, NCAPG2, PRC1, DSN1, CDCA5, E2F8, NCAPH, CDC6, TICRR, CKAP2L, KIFC1, KIF23, MCM3, SPAG5, MCM10, MCM4, EXO1, FEN1, TIMELESS, CIT, GINS1, CENPO, TPX2,
NCAPD3, TCF19, CDCA4, ESPL1, BUB1B, PLK4, DSCC1, DIAPH3, DDIAS, DTL, PLK1, AURKA, SHCBP1, ATAD2, ORC1, CDC25A, MRGBP, CDK1, MELK, INCENP, RAD54L, ZWINT, KIF24, KIF20A, MTHFD1,
POLQ, ZIC5, HJURP, CIP2A, CCNA2, NCAPG, BLM, CCNF, EME1, ANLN, GTSE1, FOXM1, HASPIN, SPDL1, TK1, WDHD1, KIF2C, ARHGAP11A, E2F1, TOP2A, TMPO, KIF11, BIRC5, FIGNL1, TACC3,
KIF18A, SLC35F2, MGME1, ZIC2, MYBL2, KIF4A, EZH2, MCM8, TRIP13, CKAP2, NEMP1, RAD51, TEDC2, CDCA8, CDC45, GEN1, LMNB2, NETO2, RRM1, CEP55, TPD52L2, FANCG, DEPDC1, UHRF1, CD109,
BUB1, SMC2, KNL1, RUMY1, ALYREF, BORA, CENPI, NUSAP1, HSF2BP, MCM2, CHEK1, SPIN4, SSRP1, ZNF488, KIF14, CKAP5, HOXB7, MYOF, PRR11, KCTD5, POLA2, SNX5, HTR7, PRMT5, DLGAP5,
NSD2, CDK2, IFNWP19, CENPA, MKI67, POGLUT3, NCAPD2, SMC4, OSR2, SACK1D, STIL, MTHFD1L, H2AX, HROB, ADORA2B, CDC20, TROAP, KMT5A, RAD54B, RFWD3, CENPH, KIF22, AXL, TOX2, RUMY2,
TOPBP1, CCNE1, LBR, CTPS1, TYMS, LMNB1, PRIM2, UBE2T, SATB2, CAV2, CFL1, MTA2, EGFR, PA2G4, ADRB2, AC243687.1, SAE1, SRSF2, DNMT1, SGO1, NSUN2, ECT2, TCFL5, KIF18B, DHFR,
E2F3, ACOT7, IRAK1, TFDP1, PHF19, DCBLD2, ZWILCH, FJX1, IL31RA, RNASEH2A, RP11-686D22.3, PSRC1, PKMYT1, MTBP, BMAL2, CHAF1A, AFAP1, CDC25B, AUNIP, SPC24, EIF4G1, KPNB1, SLC38A1, DLX2, TRIM25,
PCNA, RP11-989E6.13, SIX4, G6PD, RUMY4, NUDCD1, PTPN14, ATIC, RMI2, KNTC1, CDC7, PAICS, CABLES2, FBXO5, KCNJ5-AS1, HMGA1, CDT1, UNG, MRPL12, FOSL1, CAV1, BRIP1, BRCA2, ZBTB12, AJUBA,
TUBB, CCNE2, TRAIP, C11orf68, ZNF695, U2AF2, FANCE, OTX1, SIGMAR1, CGAS, POFUT1, RRS1, DBF4, HELLS, OOEP, ERCC6L, TTK, HNRNPAB, RRM2, CEP72, HMGB2, ASPM, BDNF, SNX18P7, ARHGAP19,
PFN1, CDCA2, CSTF2, MCM5, KIF15, IL18, TBX18, FOXK2, DONSON, UCK2, ITGA6, RNF26, ZNF887P, SLFN12, TEX19, LIG1, MSH2, CENPF, WDR76, TUBA1B, TMEM185B, LPCAT2, STIP1, MGAT2, MICB,
DKK1, CANT1, FTSJ1, WDR62, MCM7, TWNK, SGO2, GAS2L3, AHCY, PKM, SH2D5, NSDHL, MCM6, NUP107, CBX3, FOXD1, DRAP1, CABYR, DNAJC9, MASTL, CPOX, BCL2L12, ZW10, CSNK2B, MCTS2

Transcription factor: E2F7 (E2F transcription factor 7)
